Organism: Mus musculus
Source: Mouse Genome Informatics, Mammalian Phenotype annotations of single-gene genotypes

Genes whose perturbation gives this phenotype (5):
- Ccp110 (centriolar coiled coil protein 110): Ccp110<tm1.2Asw>/Ccp110<tm1.2Asw> PMID:26965371
- Col2a1 (collagen, type II, alpha 1): Col2a1<tm1Prc>/Col2a1<tm1Prc> PMID:7590256
- Dlx2 (distal-less homeobox 2): Dlx2<tm1Jlr>/Dlx2<tm1Jlr> PMID:9187081
- Efnb1 (ephrin B1): Efnb1<tm1.1Sor>/Efnb1<tm1.1Sor> PMID:15037550
- Ptch1 (patched 1): Ptch1<dl>/Ptch1<dl> PMID:23897749

Phenotype: absent palatal shelf
absence of the palatal projections from the inner part of the maxillary processes that fuse to form the secondary palate
Identifier: MP:0009882
Synonyms: absent palatal shelves; failure of palatal shelf formation
Parent terms: is a abnormal palatal shelf morphology
